Organism: Homo sapiens
Source: DIANA-TarBase v9

Targets supported by Chimeric fragments, PAR-CLIP (1):
- LCOR (ligand dependent nuclear receptor corepressor)

Targets supported by HITS-CLIP (218):
CNNM4, N4BP3, CCDC186, NRXN3, CPEB2, MED13, EEPD1, GIGYF2, COX7A2, ARHGEF12, MTOR, CLCC1, USP13, ZCCHC3, IDH2, QTMAN, CAMSAP3, GPHN, DENND1B, BAZ1A, ENSG00000285330, WDR13, THUMPD1, THADA, RPS6KB1,
SETD5, RPL27, CD151, CNOT8, TLCD4, STX16, FOCAD, ATXN1L, NPEPPS, TIPARP, SEPHS1, DEPDC1B, MAGEH1, SP3, NCOA3, ACO2, NRCAM, ENSG00000285827, DIP2C, ATP5PB, FGF1, GDF11, SLC2A13, TTBK1, ARFGEF2,
PTAR1, OXSR1, PLEKHH3, FEM1C, CTBP2, ABCA3, IPO7, SYNE2, TMEM9, NEMF, SARNP, BCL2L11, NOP2, RAB21, BRWD3, HNRNPDL, NOTCH2, LPCAT1, CNOT2, H1-10, PPTC7, TSR1, UBR4, CLCN3, STXBP3,
PARM1, UBE2Q2, XPO1, XPOT, NR1D2, KCNA4, STRN, KRR1, SPIN3, MARS1, SNURF, CCDC88A, KALRN, ARRDC3, BCL7A, KMT2A, ENSG00000288698, ACTR2, EPM2AIP1, GEMIN5, ATP1A4, MAGI1, ATP1A2, PITPNM2, MARCHF7,
PSMA4, RNF113A, MAT2A, SLC5A3, DEK, CACNB1, UNC119, PAXBP1, ATAD2, DAAM1, NCOR1, CTPS2, AMIGO2, ZER1, SAMD12, MYLK, GPC5, NUP153, MT-ND5, PTCD3, NFIA, PRICKLE2, LYPD6, NAA25, CCDC138,
RHOG, AHDC1, PSMA7, ITGA7, HS3ST5, RNF26, ATF7IP, AFF4, CBX5, LNPK, RFX3, VSNL1, ENSG00000285238, ROBO1, FNIP1, SLC16A6, KIF13B, NIT1, HSP90AB1, DAPK1, PYGL, IQGAP2, KIF1A, USP54, KITLG,
ATP2A2, PRDM4, ALDH1B1, USP22, AP3S1, TLK1, MARCHF6, TBC1D20, DLG2, PTPN4, DACH2, PABPC4, LONP2, CENPF, HADHA, NEDD4L, RAB30, SIPA1L1, GABBR2, CDK13, PRKAR1A, UBE2Q1, FEZ1, NEDD1, PRPF3,
NCOR2, RIC8A, MAD2L1BP, TLK2, ENSG00000257390, RSBN1L, GAL3ST4, RAB1B, MBNL1, BBX, CAPN7, BAZ2B, ENTPD1, ZNF710, UBQLN1, ATP2B4, TMED7, TM9SF2, TSPAN13, NDC80, BZW1, EPHX1, TTC21B, NUCB1, FAM120A,
ATP2B1, CACNB4, TBK1, PRKRA, KDM1A, DHX9, PPM1E, CYBB, AFF2, EML4, BTAF1, EIF3H, EIF3L, ELF1, ANKRD17, ZDHHC17, AFDN, TBR1

Targets supported by HITS-CLIP, PAR-CLIP (20):
ARMC8, CAPRIN1, CKAP5, CNOT1, DDI2, DHCR24, DICER1, FOXJ3, MACF1, MGA, NNT, OGA, PDZD8, PURB, RPRD2, SLC38A2, SOX4, TCEAL9, TEAD1, USP46

Targets supported by PAR-CLIP (416):
TANK, OSBPL10, LCT, HUWE1, AKAP12, NKIRAS2, DAZL, SLC13A4, IGFBP3, PKN2, COX6A1, CHORDC1, NCOA2, SF3B4, LMNB1, SYNJ2BP, DORIP1, CNIH4, CCNT1, PREX1, CDC23, ARID1B, SLC25A12, PCDH10, PRDM1,
CDKN1B, FUBP1, AKIRIN1, TUT4, MRPL14, SRPK2, EFCAB14, KCNC1, ZNF3, TP53RK, ESS2, CHERP, SEC62, KLHL9, POFUT1, GFOD1, SNRPD3, PRDM2, VEPH1, PRKAA1, SCAF11, TNRC6B, DONSON, RFTN1, TOGARAM1,
FHIP2A, MAP4K4, SIM2, PPP4R3A, TGIF2, BNC2, STX11, DNAJC27, SESN2, DOCK4, PCBP1, PNRC1, CSNK1A1, MOB1A, CREBRF, DESI2, PTPN12, MTF1, MEF2D, PPHLN1, USP21, ITPRIP, RAB3GAP1, MIER3, TBXA2R,
ELK4, PHIP, MARVELD2, DDX39B, PRRC2B, H4C16, LTN1, PRPF8, CFAP418, CENPK, U2AF2, STK35, TMEM106B, RAD18, TUSC2, LDHA, PRR14L, TSPYL4, PPP1R12A, RNF169, PTPRA, WDR44, SP1, DMXL2, TRIM28,
BLCAP, UBE2O, ATG13, ZNF267, ZNF621, CNOT6L, COQ3, SF3A3, ZFAND6, SKI, EP300, PSMG2, PLCXD1, IL6, DUSP4, KYAT3, RAD51C, FHDC1, HNRNPR, PTEN, FBXW2, HROB, CRKL, NFIL3, SENP3,
DOK2, KDM6A, ZKSCAN1, MCM4, ZFYVE26, NKD1, TFRC, EIF2S1, PIKFYVE, VPS37B, HSDL2, FGD4, ITGA3, PPIF, FBXL5, UBE2J1, PLCL2, ADPGK, BMP2, HACD4, POT1, MDM2, KLHL15, MTDH, SAP18,
BCL9, DHX15, PJA2, MED31, ZNF217, RNF38, APPL1, RABGAP1, UGCG, PLS3, ZRANB1, CPEB4, SMPD1, SLC30A7, FIGN, ERH, H2AX, LATS1, KMT2E, RNGTT, TP53INP2, CSNK2A2, NUP54, ANKIB1, CDK17,
NUDT21, BPTF, ZNF92, PYCR3, UCP2, PPP5C, PPP1R10, SLC16A1, SLC4A2, CDCA4, CANX, CAST, ZNF638, ELOA, IP6K2, HDLBP, VEZF1, ZC3H14, CUL3, EXTL3, SH3BGRL2, VCPIP1, RAD54L2, MOV10, STEAP4,
ENSG00000263020, ZZZ3, BAX, ATG9A, VCF1, GRAMD1B, ANKRD46, MYD88, CGGBP1, ALG8, RAB2A, RBM22, PIGH, CCDC82, THRAP3, ATG3, ZDHHC13, DDX5, RPS14, NFIB, PREB, POLR1A, AGGF1, HMBS, ST3GAL1,
IP6K1, PIAS1, AK4, UBQLN2, BRCC3, USP3, TALDO1, PRPF40B, ARPP19, PTPRJ, ZNF99, REV1, CYSTM1, KARS1, TOPORS, CDV3, SETD1A, TMED2, STXBP1, PRRT1, RFC3, KDM4C, CBFA2T2, TMEM135, SGK1,
SLC4A1AP, CACNG4, VKORC1L1, LAMP2, ING4, CEBPG, AP3M1, PRELID3B, DHCR7, WBP2, ERCC6L2, E2F3, HEATR5A, LAMTOR1, WDR36, RFX7, GPRC5A, TNPO1, CNOT7, RRAGA, ZNF263, FBXL3, ABHD2, FAM107B, KHSRP,
FADS1, KMT2C, SBNO2, SYNCRIP, TRAPPC5, CBFB, IGF1R, APIP, METRNL, ALG11, CMIP, EIF3B, PELI1, CLN8, ZBTB20, PLEKHB2, EFNA1, ZMYND8, SRPRA, FZD10, RBM4, KLF5, ASTN2, RGMB, DDR1,
PRMT2IP, MLLT10, RBM25, HYCC2, MINDY2, SCLY, NR3C1, MACROD2, QKI, AFF1, DHDDS, COQ6, CILK1, CACUL1, RDH11, LTBP1, TNFAIP1, LEPROTL1, SLC1A5, IL6ST, UBB, STAMBPL1, ERLIN1, NPTX1, EZH2,
NGLY1, NAA60, NHLRC2, ZFC3H1, KLF11, TBL2, SLC7A5, FLVCR1, ZBTB44, GIGYF1, CHAMP1, SMNDC1, AGO2, CSK, PRNP, SOBP, ING3, BLTP3B, ERCC3, PCNX4, SLC6A9, IFNGR1, DUSP12, TNPO2, DVL3,
BCCIP, EXOSC10, KAT6A, HNRNPH2, TMEM174, SON, INTS14, CAND1, MARK2, MPLKIP, ZNFX1, KIFC2, RORA, RTF1, EIF4EBP1, FOXN2, ENSG00000251357, AGO1, LCMT2, VIRMA, ATG14, CHRM5, MSANTD2, EZR, HAUS2,
ACTR3, AL035425.2, BACE2, H3C8, ZNF107, CDKN1A, DCLRE1B, CCNT2, HSPA9, UBE2H, C9orf40, SRGAP1, SOX5, ZFP36, SOCS5, SRM, DYRK2, PRPF39, SIAH1, OLFM1, SLC37A3, NFAT5, EEF1G, UBAP2, G3BP2,
NCLN, SHLD3, CIAPIN1, MAB21L3, HNRNPF, RPN1, KLF9, WHRN, CCL2, PRPF4, CYP51A1, ENSG00000254692, ANKRD11, SESN3, TENT5A, ANKRD42

Targets supported by qCLASH (3):
CDKN2AIP, MT-ND2, MT-ND4

microRNA: hsa-miR-550a-5p
